Gene list: Liver cancer
Species: Homo sapiens
Database: Enrichr library Rare Diseases AutoRIF Gene Lists
Set type: genes associated with a disease
Resource: https://amp.pharm.mssm.edu/geneshot/

Genes (102):
- AFP (alpha fetoprotein)
- AHR (aryl hydrocarbon receptor)
- AKT1 (AKT serine/threonine kinase 1)
- ALB (albumin)
- ALK (ALK receptor tyrosine kinase)
- ANG (angiogenin)
- APC (APC regulator of Wnt signaling pathway)
- ARC (activity regulated cytoskeleton associated protein)
- ASL (argininosuccinate lyase)
- ATM (ATM serine/threonine kinase)
- BAD (BCL2 associated agonist of cell death)
- BAX (BCL2 associated X, apoptosis regulator)
- BCL2 (BCL2 apoptosis regulator)
- BCR (BCR activator of RhoGEF and GTPase)
- BID (BH3 interacting domain death agonist)
- BIRC5 (baculoviral IAP repeat containing 5)
- BRAF (B-Raf proto-oncogene, serine/threonine kinase)
- CASP3 (caspase 3)
- CASP8 (caspase 8)
- CCK (cholecystokinin)
- CCL4 (C-C motif chemokine ligand 4)
- CCNB1 (cyclin B1)
- CCND1 (cyclin D1)
- CD34 (CD34 molecule)
- CD4 (CD4 molecule)
- CD44 (CD44 molecule (IN blood group))
- CDK1 (cyclin dependent kinase 1)
- CDK2 (cyclin dependent kinase 2)
- CDK4 (cyclin dependent kinase 4)
- CDKN1A (cyclin dependent kinase inhibitor 1A)
- CEACAM5 (CEA cell adhesion molecule 5)
- CIC (capicua transcriptional repressor)
- CRP (C-reactive protein)
- CTNNB1 (catenin beta 1)
- CXCL12 (C-X-C motif chemokine ligand 12)
- CXCR4 (C-X-C motif chemokine receptor 4)
- CYP3A4 (cytochrome P450 family 3 subfamily A member 4)
- EGF (epidermal growth factor)
- EGFR (epidermal growth factor receptor)
- EPCAM (epithelial cell adhesion molecule)
- ERBB2 (erb-b2 receptor tyrosine kinase 2)
- ESD (esterase D)
- F3 (coagulation factor III, tissue factor)
- FAS (Fas cell surface death receptor)
- GAN (gigaxonin)
- GEM (GTP binding protein overexpressed in skeletal muscle)
- GPC3 (glypican 3)
- HCCS (holocytochrome c synthase)
- HGF (hepatocyte growth factor)
- HMOX1 (heme oxygenase 1)
- HNF4A (hepatocyte nuclear factor 4 alpha)
- HP (haptoglobin)
- IDE (insulin degrading enzyme)
- IL6 (interleukin 6)
- JAK2 (Janus kinase 2)
- KEAP1 (kelch like ECH associated protein 1)
- KIT (KIT proto-oncogene, receptor tyrosine kinase)
- KRAS (KRas proto-oncogene, GTPase)
- KY (kyphoscoliosis peptidase)
- MARCO (macrophage receptor with collagenous structure)
- MDM2 (MDM2 proto-oncogene)
- MKI67 (marker of proliferation Ki-67)
- MMP2 (matrix metallopeptidase 2)
- MMP9 (matrix metallopeptidase 9)
- MSC (musculin)
- MTOR (mechanistic target of rapamycin kinase)
- MYC (MYC proto-oncogene, bHLH transcription factor)
- NFE2L2 (NFE2 like bZIP transcription factor 2)
- NODAL (nodal growth differentiation factor)
- NOTCH1 (notch receptor 1)
- NPS (neuropeptide S)
- NRAS (NRAS proto-oncogene, GTPase)
- PCNA (proliferating cell nuclear antigen)
- PDCD1 (programmed cell death 1)
- PIK3CA (phosphatidylinositol-4,5-bisphosphate 3-kinase catalytic subunit alpha)
- PNPLA3 (patatin like domain 3, 1-acylglycerol-3-phosphate O-acyltransferase)
- POLE (DNA polymerase epsilon, catalytic subunit)
- PTEN (phosphatase and tensin homolog)
- PTGS2 (prostaglandin-endoperoxide synthase 2)
- REN (renin)
- RHO (rhodopsin)
- SIRT1 (sirtuin 1)
- SMAD2 (SMAD family member 2)
- SMAD3 (SMAD family member 3)
- SOX9 (SRY-box transcription factor 9)
- SRC (SRC proto-oncogene, non-receptor tyrosine kinase)
- STAR (steroidogenic acute regulatory protein)
- STAT3 (signal transducer and activator of transcription 3)
- STK11 (serine/threonine kinase 11)
- TAFAZZIN (tafazzin, phospholipid-lysophospholipid transacylase)
- TERT (telomerase reverse transcriptase)
- TF (transferrin)
- TG (thyroglobulin)
- TGFB1 (transforming growth factor beta 1)
- TLE5 (TLE family member 5, transcriptional modulator)
- TLR4 (toll like receptor 4)
- TNF (tumor necrosis factor)
- TP53 (tumor protein p53)
- UGT1A1 (UDP glucuronosyltransferase family 1 member A1)
- VEGFA (vascular endothelial growth factor A)
- VIP (vasoactive intestinal peptide)
- ZEB1 (zinc finger E-box binding homeobox 1)
